Gene set: Microglial Cell Bone Marrow Human
Species: Homo sapiens
Database: Enrichr library CellMarker 2024
Set type: marker genes of a cell type
Resource: http://bio-bigdata.hrbmu.edu.cn/CellMarker/

Genes (14):
BTG2, CX3CR1, DUSP1, FOS, FUS, JUN, MEF2A, MEF2C, P2RY12, RGS1, RGS2, SON, TMEM119, TRA2B
